Organism: Homo sapiens
Source: Harmonizome dataset HMDB Metabolites of Enzymes
Set type: metabolite
Association: protein-metabolite associations by manual literature curation
Measurement: association by literature curation

Genes (10):
CYP1A2, CYP2A6, CYP2C19, CYP2C8, CYP2C9, CYP2D6, CYP2E1, CYP3A4, NAT1, NAT2

Set: Isoniazid
Link: http://www.hmdb.ca/metabolites/HMDB15086
